Organism: Homo sapiens
Source: Enrichr library Rummagene signatures
Set type: gene sets mined from supplementary tables of open-access papers
Resource: https://rummagene.com/

Labelled down (144):
- FOSB (FosB proto-oncogene, AP-1 transcription factor subunit)
- GNAI1 (G protein subunit alpha i1)
- RIMS1 (regulating synaptic membrane exocytosis 1)
- IL13 (interleukin 13)
- SMARCA4 (SWI/SNF related BAF chromatin remodeling complex subunit ATPase 4)
- FPR1 (formyl peptide receptor 1)
- SNAP25 (synaptosome associated protein 25)
- FKBP1A (FKBP prolyl isomerase 1A)
- GNAQ (G protein subunit alpha q)
- RCOR1 (REST corepressor 1)
- IL1R1 (interleukin 1 receptor type 1)
- RAB3GAP1 (RAB3 GTPase activating protein catalytic subunit 1)
- RGS14 (regulator of G protein signaling 14)
- PPP3CA (protein phosphatase 3 catalytic subunit alpha)
- H3-3A (H3.3 histone A)
- STAT5A (signal transducer and activator of transcription 5A)
- ADRA2A (adrenoceptor alpha 2A)
- GNB1 (G protein subunit beta 1)
- CALM1 (calmodulin 1)
- FZD3 (frizzled class receptor 3)
- FZD6 (frizzled class receptor 6)
- HES1 (hes family bHLH transcription factor 1)
- IKBKB (inhibitor of nuclear factor kappa B kinase subunit beta)
- PKIA (cAMP-dependent protein kinase inhibitor alpha)
- INSR (insulin receptor)
- CAMK2D (calcium/calmodulin dependent protein kinase II delta)
- ITGB2 (integrin subunit beta 2)
- PRKCB (protein kinase C beta)
- HTT (huntingtin)
- MAP2K6 (mitogen-activated protein kinase kinase 6)
- PLG (plasminogen)
- SCAP (SREBF chaperone)
- PIK3CA (phosphatidylinositol-4,5-bisphosphate 3-kinase catalytic subunit alpha)
- SP3 (Sp3 transcription factor)
- KCNJ9 (potassium inwardly rectifying channel subfamily J member 9)
- LCK (LCK proto-oncogene, Src family tyrosine kinase)
- NFE2 (nuclear factor, erythroid 2)
- NDC80 (NDC80 kinetochore complex component)
- PFN1 (profilin 1)
- CALM3 (calmodulin 3)
- GRIN2B (glutamate ionotropic receptor NMDA type subunit 2B)
- SP1 (Sp1 transcription factor)
- IL13RA1 (interleukin 13 receptor subunit alpha 1)
- GNG2 (G protein subunit gamma 2)
- ZW10 (zw10 kinetochore protein)
- GNAI3 (G protein subunit alpha i3)
- CLTB (clathrin light chain B)
- RAB3D (RAB3D, member RAS oncogene family)
- GNAZ (G protein subunit alpha z)
- IRS1 (insulin receptor substrate 1)
- RAP1GDS1 (Rap1 GTPase-GDP dissociation stimulator 1)
- CHGA (chromogranin A)
- ITGAV (integrin subunit alpha V)
- CAMK2A (calcium/calmodulin dependent protein kinase II alpha)
- STXBP1 (syntaxin binding protein 1)
- RAB3B (RAB3B, member RAS oncogene family)
- EGR1 (early growth response 1)
- PRKCI (protein kinase C iota)
- PRKACA (protein kinase cAMP-activated catalytic subunit alpha)
- LAMC1 (laminin subunit gamma 1)
- PRKCG (protein kinase C gamma)
- MARCKS (myristoylated alanine rich protein kinase C substrate)
- CALM2 (calmodulin 2)
- TUBA4A (tubulin alpha 4a)
- GNA13 (G protein subunit alpha 13)
- TBP (TATA-box binding protein)
- NFATC1 (nuclear factor of activated T cells 1)
- RAB3A (RAB3A, member RAS oncogene family)
- SYN1 (synapsin I)
- MEP1B (meprin A subunit beta)
- RAB3C (RAB3C, member RAS oncogene family)
- GNAI2 (G protein subunit alpha i2)
- ARHGAP26 (Rho GTPase activating protein 26)
- PSMC6 (proteasome 26S subunit, ATPase 6)
- STAT5B (signal transducer and activator of transcription 5B)
- NCF4 (neutrophil cytosolic factor 4)
- TCF7L2 (transcription factor 7 like 2)
- GNAO1 (G protein subunit alpha o1)
- CACNA1B (calcium voltage-gated channel subunit alpha1 B)
- RAP1BL (RAP1B like (pseudogene))
- TRPC3 (transient receptor potential cation channel subfamily C member 3)
- RCAN1 (regulator of calcineurin 1)
- BRCA1 (BRCA1 DNA repair associated)
- CAMK2B (calcium/calmodulin dependent protein kinase II beta)
- APAF1 (apoptotic peptidase activating factor 1)
- PLCB3 (phospholipase C beta 3)
- SRGAP1 (SLIT-ROBO Rho GTPase activating protein 1)
- SERPING1 (serpin family G member 1)
- DES (desmin)
- PRKACB (protein kinase cAMP-activated catalytic subunit beta)
- GRK2 (G protein-coupled receptor kinase 2)
- STX1A (syntaxin 1A)
- RAC2 (Rac family small GTPase 2)
- CYCS (cytochrome c, somatic)
- MAP3K10 (mitogen-activated protein kinase kinase kinase 10)
- NCOR1 (nuclear receptor corepressor 1)
- TCERG1 (transcription elongation regulator 1)
- IGF1R (insulin like growth factor 1 receptor)
- ITGAL (integrin subunit alpha L)
- F2 (coagulation factor II, thrombin)
- GNAS (GNAS complex locus)
- FKBP1C (FKBP prolyl isomerase family member 1C)
- MAD2L1 (mitotic arrest deficient 2 like 1)
- GNA12 (G protein subunit alpha 12)
- NR3C1 (nuclear receptor subfamily 3 group C member 1)
- ATF3 (activating transcription factor 3)
- JUN (Jun proto-oncogene, AP-1 transcription factor subunit)
- RPH3AL (rabphilin 3A like (without C2 domains))
- PER2 (period circadian regulator 2)
- GNGT1 (G protein subunit gamma transducin 1)
- YWHAB (tyrosine 3-monooxygenase/tryptophan 5-monooxygenase activation protein beta)
- REST (RE1 silencing transcription factor)
- PLCG1 (phospholipase C gamma 1)
- CAMK2G (calcium/calmodulin dependent protein kinase II gamma)
- PKIB (cAMP-dependent protein kinase inhibitor beta)
- TNFRSF1A (TNF receptor superfamily member 1A)
- SRC (SRC proto-oncogene, non-receptor tyrosine kinase)
- TSC2 (TSC complex subunit 2)
- GRK3 (G protein-coupled receptor kinase 3)
- CDK16 (cyclin dependent kinase 16)
- CLTA (clathrin light chain A)
- RAP1B (RAP1B, member of RAS oncogene family)
- H3-5 (H3.5 histone)
- NEUROD1 (neuronal differentiation 1)
- PKIG (cAMP-dependent protein kinase inhibitor gamma)
- CDKN1B (cyclin dependent kinase inhibitor 1B)
- MAPK10 (mitogen-activated protein kinase 10)
- ESR1 (estrogen receptor 1)
- RPS6KA1 (ribosomal protein S6 kinase A1)
- RIMS2 (regulating synaptic membrane exocytosis 2)
- CREB1 (cAMP responsive element binding protein 1)
- HRAS (HRas proto-oncogene, GTPase)
- CXCR3 (C-X-C motif chemokine receptor 3)
- NTS (neurotensin)
- MAFG (MAF bZIP transcription factor G)
- TFAP2A (transcription factor AP-2 alpha)
- CDC27 (cell division cycle 27)
- SHANK3 (SH3 and multiple ankyrin repeat domains 3)
- CDK5 (cyclin dependent kinase 5)
- DCTN2 (dynactin subunit 2)
- PSMD4 (proteasome 26S subunit ubiquitin receptor, non-ATPase 4)
- AP2A2 (adaptor related protein complex 2 subunit alpha 2)
- CCR3 (C-C motif chemokine receptor 3)
- DLG4 (discs large MAGUK scaffold protein 4)

Gene list: PMC4149353-pone.0102909.s007.xlsx-S Nigra PD DOWN-Unnamed 1
Study: PMC4149353
